Organism: Mus musculus
Source: Gene Ontology annotations
Aspect: biological process
Evidence codes: IMP mutant phenotype

Genes annotated directly (11):
- Adm (adrenomedullin): acts upstream of or within, IMP PMID:16981008
- Fgfr2 (fibroblast growth factor receptor 2): acts upstream of or within, IMP PMID:9435295
- Fzd5 (frizzled class receptor 5): acts upstream of or within, IMP PMID:23610556
- Gcm1 (glial cells missing homolog 1): acts upstream of or within, IMP PMID:10888880
- Grb2 (growth factor receptor bound protein 2): acts upstream of or within, IMP PMID:11369229
- Il10 (interleukin 10): acts upstream of or within, IMP PMID:12842419
- Llgl2 (LLGL2 scribble cell polarity complex component): acts upstream of or within, IMP PMID:21606200
- Rspo3 (R-spondin 3): acts upstream of or within, IMP PMID:16963017
- Socs3 (suppressor of cytokine signaling 3): acts upstream of or within, IMP PMID:11481489
- Spint1 (serine protease inhibitor, Kunitz type 1): acts upstream of or within, IMP PMID:17174946
- Tmed2 (transmembrane p24 trafficking protein 2): acts upstream of or within, IMP (occurs in allantois) PMID:30236446

Further genes annotated to more specific terms (3):
Grhl2, Spint2, St14

GO term: branching involved in labyrinthine layer morphogenesis
The process in which the branches of the fetal placental villi are generated and organized. The villous part of the placenta is called the labyrinth layer.
Identifier: GO:0060670
Parent terms: is a embryonic morphogenesis; is a morphogenesis of a branching epithelium; part of labyrinthine layer morphogenesis
Child terms with annotated genes: epithelial cell morphogenesis involved in placental branching (3)
